# velocity of movement decreased

Organism: Caenorhabditis elegans
Source: WormBase phenotype annotations

Animals exhibit a decrease in the net velocity of an animal.

Genes whose perturbation gives this phenotype (5):
- chup-1 (Cholesterol uptake protein 1): (RNAi) WBPaper00040950
- acr-2 (Acetylcholine receptor subunit beta-type acr-2): (allele) WBPaper00042180
- K11G12.9 (ncRNA): (allele) WBPaper00042180
- mctp-1 (C2 domain-containing protein): (allele) WBPaper00059962
- acr-12 (AcetylCholine Receptor): (allele) WBPaper00042180

Identifier: WBPhenotype:0002326
Parent terms: is a velocity of movement variant
